Organism: Xenopus tropicalis
Source: Alliance of Genome Resources disease annotations
Evidence codes: IEA electronic annotation

Associated genes (1):
- exosc1 (exosome component 1): implicated via orthology, IEA based on CSL4 (Sce)

Further genes annotated to more specific terms (2):
tnf, prdm5

Disease: scleral disease
An eye disease that affects the sclera, which is the white fibrous outer layer of the eyeball.
Identifier: DOID:11343
Synonyms: sclera disease; sclera diseases; scleral diseases
Parent terms: is a eye disease
Child terms with annotated genes: brittle cornea syndrome 2 (1); scleritis (1)
